GO term: GTP cyclohydrolase I activity
Species: Candida albicans SC5314
Database: Gene Ontology annotations
Description: Catalysis of the reaction: GTP + H2O = 7,8-dihydroneopterin 3'-triphosphate + formate + H+.
Identifier: GO:0003934
Parent terms: is a GTP cyclohydrolase activity
Aspect: molecular function
Evidence codes: IBA biological aspect of ancestor

Genes annotated directly (1):
- CAALFM_C504720CA (GTP cyclohydrolase I): enables, IBA
